Relations of Homo sapiens IGKC in curated interaction databases, through Pathway Commons

IGKC interacts with ACP3 (HPRD) [PMID 15174051]; ADAMTS18 (IntAct) [PMID 28514442]; ADGRG2 (HPRD) [PMID 15174051]; ADRA1B (HPRD) [PMID 15174051]; AGA (HPRD) [PMID 15174051]; AGPAT1 (HPRD) [PMID 15174051]; AHSG (HPRD) [PMID 15174051]; ALB (IntAct/HPRD) [PMID 15174051]; ALDH2 (IntAct) [PMID 28514442]; ALDH3A1 (IntAct) [PMID 28514442]; AMPD3 (HPRD) [PMID 15174051]; AP1M1 (HPRD) [PMID 15174051]; AP4E1 (HPRD) [PMID 15174051]; APOA1 (IntAct/HPRD) [PMID 15174051]; APOA2 (HPRD) [PMID 15174051]; APOA4 (HPRD) [PMID 15174051]; APOC1 (HPRD) [PMID 15174051]; APOC2 (HPRD) [PMID 15174051]; APOC3 (HPRD) [PMID 15174051]; APOE (HPRD) [PMID 15174051]; APOL1 (HPRD) [PMID 15174051]; ASCC1 (IntAct) [PMID 28514442]; ATM (HPRD) [PMID 15174051]; BAZ1B (HPRD) [PMID 15174051]; BBC3 (HPRD) [PMID 15174051].
IGKC interacts with C1QA (HPRD) [PMID 15174051]; C1QBP (IntAct) [PMID 28565870]; C1QC (HPRD) [PMID 15174051]; C3 (HPRD) [PMID 15174051]; CA8 (IntAct) [PMID 28514442]; CABLES1 (HPRD) [PMID 15174051]; CAMTA1 (HPRD) [PMID 15174051]; CAV1 (IntAct) [PMID 17353931]; CCDC82 (IntAct) [PMID 28514442]; CD40LG (HPRD) [PMID 11525169]; CDC45 (HPRD) [PMID 15174051]; CDCP1 (HPRD) [PMID 15174051]; CDK15 (IntAct) [PMID 28514442]; CDK5RAP3 (IntAct) [PMID 17353931]; CEP44 (HPRD) [PMID 15174051]; CFB (HPRD) [PMID 15174051]; CFD (HPRD) [PMID 15174051]; CFH (HPRD) [PMID 15174051]; CFTR (IntAct) [PMID 29924966]; CHKB (HPRD) [PMID 15174051]; CLCA2 (HPRD) [PMID 15174051]; CLU (HPRD) [PMID 15174051]; CNMD (HPRD) [PMID 15174051]; CNOT1 (HPRD) [PMID 15174051]; CP (HPRD) [PMID 15174051].
IGKC interacts with CRB1 (HPRD) [PMID 15174051]; CROT (HPRD) [PMID 15174051]; CST3 (HPRD) [PMID 15174051]; CTR9 (HPRD) [PMID 15174051]; CTSL (HPRD) [PMID 15174051]; DCD (HPRD) [PMID 15174051]; DDX19B (IntAct) [PMID 28514442]; DDX31 (IntAct) [PMID 28514442]; DERL1 (HPRD) [PMID 15174051]; DGKG (HPRD) [PMID 15174051]; DICER1 (HPRD) [PMID 15174051]; DMD (HPRD) [PMID 15174051]; DNTT (HPRD) [PMID 15174051]; F13B (IntAct) [PMID 31159152]; F2 (HPRD) [PMID 15174051]; F7 (HPRD) [PMID 15174051]; FAM83C (HPRD) [PMID 15174051]; FGA (HPRD) [PMID 15174051]; FN1 (HPRD) [PMID 15174051]; FTH1 (IntAct) [PMID 28514442]; GABBR1 (HPRD) [PMID 15174051]; GARIN5B (HPRD) [PMID 15174051]; GCN1 (HPRD) [PMID 15174051]; GFAP (HPRD) [PMID 15174051]; GJC2 (HPRD) [PMID 15174051].
IGKC interacts with GRAP2 (HPRD) [PMID 15174051]; GSN (HPRD) [PMID 15174051]; GTF2B (IntAct) [PMID 28514442]; HBM (IntAct) [PMID 28514442]; HLA-B (IntAct) [PMID 22020283, 25480565, 25740999]; HP (HPRD) [PMID 15174051]; HPX (HPRD) [PMID 15174051]; ICE2 (IntAct) [PMID 28514442]; IGDCC4 (HPRD) [PMID 15174051]; IGHG1 (IntAct/HPRD) [PMID 11183784, 12552112, 15174051]; IGHG4 (IntAct) [PMID 1522589]; IGHM (IntAct/HPRD) [PMID 15174051]; ILF3 (BioGRID) [PMID 22751105]; ITGA2 (HPRD) [PMID 15174051]; ITGA9 (IntAct) [PMID 28514442]; ITGB5 (HPRD) [PMID 15174051]; ITIH1 (HPRD) [PMID 15174051]; JARID2 (HPRD) [PMID 15174051]; KCNMA1 (HPRD) [PMID 15174051]; KHDC4 (IntAct) [PMID 28514442]; KIR3DL1 (IntAct) [PMID 22020283, 25480565, 25740999]; KIR3DS1 (IntAct) [PMID 25740999]; KLK3 (HPRD) [PMID 15174051]; KPNA4 (IntAct) [PMID 22810585]; KRT1 (HPRD) [PMID 15174051].
IGKC interacts with KRT10 (HPRD) [PMID 15174051]; KRT13 (HPRD) [PMID 15174051]; KRT14 (HPRD) [PMID 15174051]; KRT16 (HPRD) [PMID 15174051]; KRT5 (HPRD) [PMID 15174051]; KRT6A (HPRD) [PMID 15174051]; KRT6B (HPRD) [PMID 15174051]; KRT72 (HPRD) [PMID 15174051]; KRT9 (HPRD) [PMID 15174051]; LAT (HPRD) [PMID 15174051]; LDB3 (HPRD) [PMID 15174051]; LRRK2 (IntAct) [PMID 24725412]; MACF1 (HPRD) [PMID 15174051]; MAPT (IntAct) [PMID 26402096]; MIA2 (HPRD) [PMID 15174051]; MLH1 (IntAct) [PMID 20706999]; MOCOS (HPRD) [PMID 15174051]; MYL4 (HPRD) [PMID 15174051]; NCOA3 (HPRD) [PMID 15174051]; NFKB1 (IntAct) [PMID 25609649]; NLRC4 (HPRD) [PMID 15174051]; NLRP1 (HPRD) [PMID 15174051]; NPB (IntAct) [PMID 28514442]; NPHS1 (HPRD) [PMID 15174051]; OBSL1 (HPRD) [PMID 15174051].
IGKC interacts with OR2T6 (HPRD) [PMID 15174051]; OR3A2 (HPRD) [PMID 15174051]; OR5H6 (HPRD) [PMID 15174051]; OR8D2 (HPRD) [PMID 15174051]; PALB2 (HPRD) [PMID 15174051]; PAPPA (HPRD) [PMID 15174051]; PCDH1 (HPRD) [PMID 15174051]; PCED1B (HPRD) [PMID 15174051]; PDE4B (HPRD) [PMID 15174051]; PDE4DIP (IntAct) [PMID 28514442]; PDZRN4 (HPRD) [PMID 15174051]; PEG3 (HPRD) [PMID 15174051]; PF4V1 (HPRD) [PMID 15174051]; PIK3CA (IntAct) [PMID 34591612]; PLA2G4F (HPRD) [PMID 15174051]; PLAG1 (HPRD) [PMID 15174051]; PLK2 (IntAct) [PMID 28514442]; POLR3G (HPRD) [PMID 15174051]; POU6F2 (HPRD) [PMID 15174051]; PPBP (HPRD) [PMID 15174051]; PRG4 (HPRD) [PMID 15174051]; PRSS3 (HPRD) [PMID 15174051]; PTPN5 (HPRD) [PMID 15174051]; QDPR (HPRD) [PMID 15174051]; QTRT2 (HPRD) [PMID 15174051].
IGKC interacts with RABEPK (HPRD) [PMID 15174051]; RANBP2 (HPRD) [PMID 15174051]; RANBP3 (HPRD) [PMID 15174051]; RESF1 (HPRD) [PMID 15174051]; RLF (HPRD) [PMID 15174051]; RNF25 (IntAct) [PMID 28514442]; RNLS (IntAct) [PMID 30456273]; RUNX1 (HPRD) [PMID 15174051]; RYR1 (HPRD) [PMID 15174051]; RYR2 (HPRD) [PMID 15174051]; SACS (HPRD) [PMID 15174051]; SAFB2 (HPRD) [PMID 15174051]; SCAF1 (HPRD) [PMID 15174051]; SCN5A (HPRD) [PMID 15174051]; SEC61B (HPRD) [PMID 15174051]; SEMA6C (HPRD) [PMID 15174051]; SERPIND1 (HPRD) [PMID 15174051]; SERPING1 (HPRD) [PMID 15174051]; SERTAD3 (HPRD) [PMID 15174051]; SETX (HPRD) [PMID 15174051]; SGO2 (HPRD) [PMID 15174051]; SH3BP5 (HPRD) [PMID 15174051]; SINHCAF (IntAct) [PMID 28514442]; SLA2 (HPRD) [PMID 15174051]; SLC1A5 (HPRD) [PMID 15174051].
IGKC interacts with SLC25A13 (HPRD) [PMID 15174051]; SLC28A3 (IntAct) [PMID 26481311]; SLC9A8 (HPRD) [PMID 15174051]; SORBS3 (HPRD) [PMID 15174051]; SPAST (HPRD) [PMID 15174051]; SPATA31A7 (HPRD) [PMID 15174051]; ST13 (HPRD) [PMID 15174051]; TANK (IntAct) [PMID 30561431]; TBC1D22B (IntAct) [PMID 28514442]; TF (IntAct/HPRD) [PMID 15174051]; THRAP3 (HPRD) [PMID 15174051]; TIAM1 (HPRD) [PMID 15174051]; TLN2 (HPRD) [PMID 15174051]; TMEM115 (HPRD) [PMID 15174051]; TNS3 (HPRD) [PMID 15174051]; TRAPPC11 (HPRD) [PMID 15174051]; TREH (HPRD) [PMID 15174051]; TSC22D1 (HPRD) [PMID 15174051]; TTN (HPRD) [PMID 15174051]; TTPAL (HPRD) [PMID 15174051]; TTR (HPRD) [PMID 15174051]; TXNDC2 (HPRD) [PMID 15174051]; UGT1A10 (IntAct) [PMID 28514442]; UPF1 (HPRD) [PMID 15174051]; ZBTB33 (HPRD) [PMID 15174051].
IGKC interacts with ZNF232 (HPRD) [PMID 15174051]; ZNF292 (HPRD) [PMID 15174051]; ZSCAN20 (IntAct) [PMID 28514442].
IGKC is in a complex with IGHA1 (IntAct) [PMID 14681455, 20176268]; IGHA2 (IntAct) [PMID 14681455, 20176268]; IGHD (IntAct) [PMID 12461567, 14681455, 20176268]; IGHE (IntAct) [PMID 14681455, 20176268]; IGHG1 (IntAct) [PMID 11183784, 11498595, 14681455, 20176268]; IGHG2 (IntAct) [PMID 14681455, 20176268]; IGHG3 (IntAct) [PMID 14681455, 20176268]; IGHG4 (IntAct) [PMID 14681455, 20176268]; IGHM (IntAct) [PMID 12461567, 14681455, 20176268].